binding of sperm to zona pellucida
Macaca mulatta, Gene Ontology annotations

The process in which the sperm binds to the zona pellucida glycoprotein layer of the egg. The process begins with the attachment of the sperm plasma membrane to the zona pellucida and includes attachment of the acrosome inner membrane to the zona pellucida after the acrosomal reaction takes place.

Identifier: GO:0007339
Parent terms: is a sperm-egg recognition
Aspect: biological process
Evidence codes: IBA biological aspect of ancestor; IEA electronic annotation

Genes annotated directly (4):
- FETUB (fetuin B): involved in, IBA; IEA
- ZP3 (zona pellucida glycoprotein 3): involved in, IBA; IEA
- ZPBP (zona pellucida binding protein): involved in, IEA; IBA
- ZPBP2 (zona pellucida binding protein 2): involved in, IBA; IEA

Genes annotated directly: involved in, IBA (11):
- LY6K (lymphocyte antigen 6 family member K)
- ZP1 (zona pellucida glycoprotein 1)
- ADAM18 (ADAM metallopeptidase domain 18)
- A0A5F7ZIX6
- TEX101 (testis expressed 101)
- ZP2 (zona pellucida glycoprotein 2)
- ADAM1 (a disintegrin and metalloproteinase domain 1)
- IZUMO1 (izumo sperm-oocyte fusion 1)
- LOC709999 (disintegrin and metalloproteinase domain-containing protein 1a-like)
- ZP4 (zona pellucida glycoprotein 4)
- ADAM2 (ADAM metallopeptidase domain 2)

Genes annotated directly: involved in, IEA (5):
VDAC2, SPACA4, UBAP2L, SPA17, ALDOA
